Organism: Mus musculus
Source: TransmiR v3, ChIP-seq

Level 1: binding at a predicted promoter (51):
- mmu-mir-101c
- mmu-mir-12201
- mmu-mir-153
- mmu-mir-17
- mmu-mir-18a
- mmu-mir-1901
- mmu-mir-1955
- mmu-mir-1967
- mmu-mir-19a
- mmu-mir-19b-1
- mmu-mir-203b
- mmu-mir-207
- mmu-mir-20a
- mmu-mir-3076
- mmu-mir-3083
- mmu-mir-3104
- mmu-mir-32
- mmu-mir-331
- mmu-mir-342
- mmu-mir-3474
- mmu-mir-3535
- mmu-mir-5113
- mmu-mir-5624
- mmu-mir-6236
- mmu-mir-6374
- mmu-mir-6403
- mmu-mir-688
- mmu-mir-6896
- mmu-mir-692-2
- mmu-mir-6941
- mmu-mir-6943
- mmu-mir-6952
- mmu-mir-6997
- mmu-mir-7000
- mmu-mir-7012
- mmu-mir-7032
- mmu-mir-7042
- mmu-mir-7090
- mmu-mir-721
- mmu-mir-7237
- mmu-mir-762
- mmu-mir-7654
- mmu-mir-7658
- mmu-mir-7670
- mmu-mir-7675
- mmu-mir-7687
- mmu-mir-8091
- mmu-mir-8101
- mmu-mir-8109
- mmu-mir-9-3
- mmu-mir-92a-1

Level 2: binding at a promoter supported by high-throughput data (51):
mmu-mir-6538 mmu-mir-3058 mmu-mir-140 mmu-mir-1893 mmu-mir-3097 mmu-mir-6927 mmu-mir-6935 mmu-mir-30c-2 mmu-mir-7224 mmu-mir-151 mmu-mir-6977 mmu-mir-149 mmu-mir-31 mmu-mir-5618 mmu-mir-702 mmu-mir-155 mmu-mir-3095 mmu-mir-6999 mmu-mir-6920 mmu-mir-1892 mmu-mir-700 mmu-mir-6931 mmu-mir-7652 mmu-mir-7003 mmu-mir-6335
mmu-mir-101b mmu-mir-6930 mmu-mir-181c mmu-mir-181d mmu-mir-6391 mmu-mir-6937 mmu-mir-7004 mmu-mir-1936 mmu-mir-30a mmu-mir-6973b mmu-mir-1968 mmu-mir-5130 mmu-mir-7039 mmu-mir-7115 mmu-mir-203 mmu-mir-6925 mmu-let-7i mmu-mir-6962 mmu-mir-6993 mmu-mir-5098 mmu-mir-326 mmu-mir-7578 mmu-mir-7044 mmu-mir-6539 mmu-mir-3087
mmu-mir-340

Transcription factor: Zfp541 (zinc finger protein 541)
